Disease: Mitchell syndrome
Species: Caenorhabditis elegans
Database: Alliance of Genome Resources disease annotations
Description: A peroxisomal disease characterized by progressive episodic demyelination, sensorimotor polyneuropathy, and hearing loss that has material basis in heterozygous mutation in the ACOX1 gene on chromosome 17q25.1.
Identifier: DOID:0070516
Synonyms: MITCH
Parent terms: is a autosomal dominant disease; is a demyelinating polyneuropathy; is a Hearing Loss; is a peroxisomal disease
Evidence codes: IEA electronic annotation

Associated genes (6):
- acox-1.5 (putative acyl-coenzyme A oxidase acox-1.5): implicated via orthology, IEA based on ACOX1 (Hsa), Acox1 (Dme)
- acox-1.6 (Acyl-coenzyme A oxidase): implicated via orthology, IEA based on ACOX1 (Hsa), Acox1 (Dme)
- acox-1.3 (Acyl-coenzyme A oxidase acox-1.3): implicated via orthology, IEA based on ACOX1 (Hsa), Acox1 (Dme)
- acox-1.4 (Acyl-coenzyme A oxidase acox-1.4): implicated via orthology, IEA based on ACOX1 (Hsa), Acox1 (Dme)
- acox-1.2 (Acyl-coenzyme A oxidase acox-1.2): implicated via orthology, IEA based on ACOX1 (Hsa), Acox1 (Dme)
- acox-1.1 (Acyl-coenzyme A oxidase acox-1.1): implicated via orthology, IEA based on ACOX1 (Hsa), Acox1 (Dme)
